Set: cell cycle progression variant WBPhenotype:0001995
Species: Caenorhabditis elegans
Database: WormEnrichr library Phenotypes WormBase 2018
Set type: genes associated with a phenotype

Genes (16):
atl-1 atm-1 C25A1.16 ccnk-1 chk-1 eel-1 exos-3 fath-1 hrg-13 ina-1 nobh-1 nola-3 pcyt-1 sex-1 sup-37 Y111B2A.12
